# [4Fe-4S] cluster assembly (GO:0044572)

Organism: Homo sapiens
Source: miEAA, GO Annotations indirect mature

microRNAs (216):
hsa-miR-5692b, hsa-miR-1193, hsa-miR-6808-5p, hsa-miR-6086, hsa-miR-4458, hsa-miR-624-3p, hsa-miR-6890-3p, hsa-miR-143-5p, hsa-miR-18a-5p, hsa-miR-508-5p, hsa-miR-4787-5p, hsa-miR-98-5p, hsa-miR-4701-3p, hsa-miR-6819-5p, hsa-miR-4726-3p, hsa-miR-299-3p, hsa-miR-675-5p, hsa-miR-1285-5p, hsa-miR-3665, hsa-miR-522-3p, hsa-miR-147b-3p, hsa-miR-6851-5p, hsa-miR-6807-5p, hsa-miR-506-3p, hsa-miR-6741-3p,
hsa-miR-589-5p, hsa-miR-8066, hsa-miR-1304-3p, hsa-miR-2681-5p, hsa-let-7g-5p, hsa-miR-3129-5p, hsa-miR-215-3p, hsa-miR-342-5p, hsa-miR-3160-3p, hsa-miR-6771-3p, hsa-miR-5186, hsa-miR-6849-3p, hsa-miR-4521, hsa-miR-199b-3p, hsa-miR-1908-5p, hsa-miR-4757-5p, hsa-miR-7153-3p, hsa-miR-455-3p, hsa-miR-6794-3p, hsa-miR-6815-3p, hsa-miR-151b, hsa-miR-6742-5p, hsa-miR-935, hsa-miR-18b-5p, hsa-miR-377-5p,
hsa-miR-766-3p, hsa-miR-663a, hsa-miR-7158-3p, hsa-miR-608, hsa-miR-3180, hsa-miR-6747-5p, hsa-miR-21-5p, hsa-miR-6742-3p, hsa-miR-3663-5p, hsa-miR-500b-3p, hsa-miR-6515-3p, hsa-miR-3652, hsa-miR-665, hsa-miR-4276, hsa-miR-6893-5p, hsa-let-7f-5p, hsa-miR-5693, hsa-miR-1252-3p, hsa-miR-222-5p, hsa-miR-7977, hsa-miR-3135b, hsa-miR-2681-3p, hsa-miR-202-3p, hsa-miR-103b, hsa-miR-658,
hsa-miR-199a-3p, hsa-miR-4430, hsa-miR-6821-3p, hsa-miR-4735-3p, hsa-miR-374b-5p, hsa-miR-3190-5p, hsa-miR-6840-3p, hsa-miR-3662, hsa-miR-4639-3p, hsa-miR-194-3p, hsa-miR-6737-5p, hsa-miR-7847-3p, hsa-miR-4664-5p, hsa-miR-6878-3p, hsa-miR-6880-5p, hsa-miR-129-5p, hsa-miR-4488, hsa-miR-4306, hsa-miR-1827, hsa-miR-3174, hsa-miR-8055, hsa-miR-3689d, hsa-miR-6131, hsa-miR-4524a-3p, hsa-miR-374a-5p,
hsa-miR-3926, hsa-miR-1237-5p, hsa-miR-30a-3p, hsa-miR-185-5p, hsa-let-7e-5p, hsa-miR-6778-3p, hsa-miR-4635, hsa-miR-4697-5p, hsa-miR-4740-3p, hsa-miR-100-5p, hsa-miR-940, hsa-miR-3612, hsa-miR-30e-3p, hsa-miR-3196, hsa-miR-6512-3p, hsa-miR-620, hsa-miR-30d-3p, hsa-miR-661, hsa-miR-3934-5p, hsa-miR-4500, hsa-miR-4645-5p, hsa-miR-650, hsa-miR-5192, hsa-miR-1270, hsa-miR-6790-3p,
hsa-miR-3180-3p, hsa-miR-4284, hsa-miR-212-5p, hsa-miR-4772-3p, hsa-miR-548s, hsa-miR-3125, hsa-miR-545-5p, hsa-miR-124-3p, hsa-miR-558, hsa-miR-936, hsa-miR-4539, hsa-miR-548c-3p, hsa-let-7c-5p, hsa-miR-369-3p, hsa-miR-5002-3p, hsa-miR-504-3p, hsa-miR-6134, hsa-miR-3118, hsa-let-7a-5p, hsa-miR-4487, hsa-let-7d-5p, hsa-miR-4673, hsa-miR-1914-5p, hsa-miR-559, hsa-miR-7705,
hsa-miR-1910-3p, hsa-miR-6736-5p, hsa-miR-7703, hsa-miR-151a-5p, hsa-miR-411-5p, hsa-miR-921, hsa-miR-125a-3p, hsa-miR-4793-3p, hsa-miR-6816-5p, hsa-miR-6787-5p, hsa-miR-134-5p, hsa-miR-370-5p, hsa-miR-378a-5p, hsa-miR-6813-3p, hsa-miR-6720-5p, hsa-miR-2467-3p, hsa-miR-1247-3p, hsa-miR-145-5p, hsa-miR-1224-3p, hsa-miR-4738-3p, hsa-miR-6499-3p, hsa-miR-519d-5p, hsa-miR-6516-5p, hsa-miR-203b-3p, hsa-miR-6511a-5p,
hsa-miR-4638-5p, hsa-miR-6859-5p, hsa-miR-142-3p, hsa-miR-4644, hsa-miR-6866-5p, hsa-miR-640, hsa-miR-4286, hsa-miR-4651, hsa-miR-6744-3p, hsa-miR-210-3p, hsa-miR-3165, hsa-let-7b-5p, hsa-miR-3672, hsa-miR-4680-5p, hsa-miR-4257, hsa-miR-5692c, hsa-miR-3606-5p, hsa-miR-6776-5p, hsa-miR-5007-5p, hsa-miR-5698, hsa-miR-3664-5p, hsa-miR-1307-3p, hsa-miR-6082, hsa-miR-4536-5p, hsa-miR-4466,
hsa-miR-6506-5p, hsa-let-7i-5p, hsa-miR-24-3p, hsa-miR-193b-5p, hsa-miR-619-5p, hsa-miR-1262, hsa-miR-8056, hsa-miR-764, hsa-miR-6812-5p, hsa-miR-6073, hsa-miR-122-5p, hsa-miR-377-3p, hsa-miR-4736, hsa-miR-542-3p, hsa-miR-3916, hsa-miR-6864-3p
